Set: CUB domain
Organism: Homo sapiens
Source: Harmonizome dataset InterPro Predicted Protein Domain Annotations
Set type: protein domain
Association: protein-protein domain associations by sequence similarity to domain signatures
Measurement: association by computational motif search
Link: https://www.ebi.ac.uk/interpro/entry/IPR000859

Genes (54):
- KREMEN1 (kringle containing transmembrane protein 1)
- PAMR1 (peptidase domain containing associated with muscle regeneration 1)
- ADAMTS13 (ADAM metallopeptidase with thrombospondin type 1 motif 13)
- TLL2 (tolloid like 2)
- TMPRSS15 (transmembrane serine protease 15)
- CDCP1 (CUB domain containing protein 1)
- PCOLCE (procollagen C-endopeptidase enhancer)
- CSMD3 (CUB and Sushi multiple domains 3)
- SEZ6L2 (seizure related 6 homolog like 2)
- CSMD2 (CUB and Sushi multiple domains 2)
- ZZEF1 (zinc finger ZZ-type and EF-hand domain containing 1)
- CRHBP (corticotropin releasing hormone binding protein)
- ADGRB3 (adhesion G protein-coupled receptor B3)
- ADGRG6 (adhesion G protein-coupled receptor G6)
- C1S (complement C1s)
- DCBLD1 (discoidin, CUB and LCCL domain containing 1)
- TMPRSS6 (transmembrane serine protease 6)
- NETO1 (neuropilin and tolloid like 1)
- LRP12 (LDL receptor related protein 12)
- ATRN (attractin)
- TLL1 (tolloid like 1)
- C1R (complement C1r)
- MEGF8 (multiple EGF like domains 8)
- LDLRAD2 (low density lipoprotein receptor class A domain containing 2)
- LRP3 (LDL receptor related protein 3)
- CSMD1 (CUB and Sushi multiple domains 1)
- PDGFD (platelet derived growth factor D)
- OVCH1 (ovochymase 1)
- MASP2 (MBL associated serine protease 2)
- CUBN (cubilin)
- ATRNL1 (attractin like 1)
- ST14 (ST14 transmembrane serine protease matriptase)
- MASP1 (MBL associated serine protease 1)
- PDGFC (platelet derived growth factor C)
- PCOLCE2 (procollagen C-endopeptidase enhancer 2)
- NRP1 (neuropilin 1)
- SEZ6L (seizure related 6 homolog like)
- KREMEN2 (kringle containing transmembrane protein 2)
- NETO2 (neuropilin and tolloid like 2)
- CUZD1 (CUB and zona pellucida like domains 1)
- LRP10 (LDL receptor related protein 10)
- MFRP (membrane frizzled-related protein)
- TNFAIP6 (TNF alpha induced protein 6)
- TMPRSS7 (transmembrane serine protease 7)
- DCBLD2 (discoidin, CUB and LCCL domain containing 2)
- SCUBE2 (signal peptide, CUB domain and EGF like domain containing 2)
- BMP1 (bone morphogenetic protein 1)
- SCUBE3 (signal peptide, CUB domain and EGF like domain containing 3)
- NRP2 (neuropilin 2)
- DMBT1 (deleted in malignant brain tumors 1)
- SCUBE1 (signal peptide, CUB domain and EGF like domain containing 1)
- SEZ6 (seizure related 6 homolog)
- C1RL (complement C1r subcomponent like)
- CDCP2 (CUB domain containing protein 2)
